Organism: Homo sapiens
Source: ChEA3 tissue library, osteoblast
Content: genes co-expressed with the factor in samples of this tissue

Co-expressed genes (300):
QSER1 SIRT1 KRAS EIF4G2 U2SURP SYNCRIP PBRM1 POT1 CCDC88A TOP2B NRAS FAR1 BCLAF1 AGPS PDIK1L PURB ACER3 KIF1B ALG10B ZNF92 HNRNPR PUS7 THUMPD3 ADNP CEP135
ZNF507 IPO8 PDS5B XPO1 RDX API5 USP16 ZNF678 USP13 XPO4 PPP2R5E PRKD3 CASP8AP2 CILK1 C2orf69 RBM27 SENP1 NUDT11 NCBP1 SMARCE1 SMARCAD1 NHSL2 DESI2 TSEN15 PTP4A2
SMCHD1 PPP3CB IREB2 SLC30A9 RAB14 ZFP1 MTMR12 NIPBL BAG5 UBR7 GLYAT OBI1 LATS1 SMAD5 EXOC5 ZNF146 NAA15 GNB4 SLC36A4 KPNA3 LRRCC1 PPP4R3B SMC5 TOMM70 SRSF10
MARCHF7 RALGPS2 GUF1 ZBTB35 CTDSPL2 TWF1 NRIP1 METTL4 DHX36 STAG1 APPL1 CTCF AZIN1 NAA25 PDS5A MED1 PRPF40A CREB1 THUMPD1 MAGI3 MYNN CFAP97 SLAIN2 ZFHX4 FOXJ2
ZC2HC1A FBXO11 PITPNB CPSF2 RPS6KA3 PPP4R2 ZHX1 CHML RIF1 USP14 SRBD1 LRRC40 PAK2 RNF138 UBTD2 KCTD3 CNOT6 ZNF639 DNM1L MBOAT2 CDC27 VEZF1 DIS3 PPIP5K2 UBE2K
GTF3C4 ZBTB6 PAPOLA USP1 TOMM20 SLK ZBED5 GTF2A1 CHD1 IBTK EPC2 EBF3 BDP1 ACTR2 KIF2A UFL1 FBXO45 PUS7L LGR4 TPR TCF12 C14orf39 NIPSNAP2 WDR82 CGGBP1
CBFB WAPL LSM14A YWHAZ ARL5A WRN ZNF354C ZNF180 GEN1 QKI DPY19L1 PHIP WDFY1 NIN AHCTF1 SETD2 ATP6V1E2 AP3B1 GMFB GPBP1 HOOK3 GNAI3 MTREX TRMT13 PPP1R12A
OTUD4 POLR1F RECQL HLTF UBE2Q2 RBM7 LMBR1 ARL5B KAT6A RBM26 ARPP19 LTN1 AADAT RHOA ETAA1 COPS2 GNG12 ABCD3 CCNY PAFAH1B1 AGFG1 DCK ALKBH8 MTX3 MRPS31P4
SMC3 AGTPBP1 RP11-724O16.1 CCNJ MARCHF1 SMC6 UBE2G1 EFCAB10 NAA50 ZMYM4 MAP1B UBE3A ARMC1 ZNF300 PRKAA1 SYNJ2 LPGAT1 RPS6KB1 KRT9 POGLUT3 ZBTB21 SPTY2D1 UBP1 DPP8 NBN
CNTF HYCC1 MATR3 DENND6A ELMOD2 ZMYND11 NUCKS1 GPATCH11 CEP97 RAP2C GPHN POGK ZNF184 CCDC6 SCML2 TRUB1 MMGT1 BZW1 ZNF770 HNRNPU INIP DNAH10OS ZFP91 CLOCK ELOVL4
CAMSAP2 PHLPP2 DDX18 MBLAC2 PPP4R3A MTMR6 RP11-508N22.9 GNL3 PPP4R1 OPA1 PGGT1B MTMR9 SIKE1 CEP290 HEMGN SEPTIN2 SPIN1 G2E3 MAPK6 NEDD1 UBLCP1 SPOPL CAPRIN1 NUP153 NLN
ZNF107 LARP1B IFT88 RBFOX2 HMGXB4 TASOR2 ICE1 TCERG1 RABL3 TAF2 DDX6 H2BW2 ARHGAP35 TPM4 C4orf17 TMX3 SENP7 SLC25A40 RANBP6 SANBR MAP3K2 C4orf46 STX2 ABCE1 HNRNPDL

Transcription factor: THAP12 (THAP domain containing 12)
